AARSD1 (Homo sapiens): relations recorded in MSigDB transcription factor motif sets

AARSD1 has its expression controlled by HIF1A; MYOD1; MYOG; REPIN1; RFX1; SP1; SRF.